Organism: Homo sapiens
Source: Harmonizome dataset HMDB Metabolites of Enzymes
Set type: metabolite
Association: protein-metabolite associations by manual literature curation
Measurement: association by literature curation

Genes (34):
- CETP (cholesteryl ester transfer protein)
- PNPLA4 (patatin like domain 4, phospholipase and triacylglycerol lipase)
- PNLIPRP1 (pancreatic lipase related protein 1)
- LPL (lipoprotein lipase)
- SLC27A1 (solute carrier family 27 member 1)
- P4HB (prolyl 4-hydroxylase subunit beta)
- MTTP (microsomal triglyceride transfer protein)
- MOGAT2 (monoacylglycerol O-acyltransferase 2)
- PNLIP (pancreatic lipase)
- PNLIPRP2 (pancreatic lipase related protein 2 (gene/pseudogene))
- APOA1 (apolipoprotein A1)
- CPT1A (carnitine palmitoyltransferase 1A)
- CPT2 (carnitine palmitoyltransferase 2)
- DGAT2 (diacylglycerol O-acyltransferase 2)
- CEL (carboxyl ester lipase)
- APOE (apolipoprotein E)
- CD36 (CD36 molecule (CD36 blood group))
- PLB1 (phospholipase B1)
- APOC3 (apolipoprotein C3)
- APOA5 (apolipoprotein A5)
- LIPF (lipase F, gastric type)
- MOGAT1 (monoacylglycerol O-acyltransferase 1)
- MOGAT3 (monoacylglycerol O-acyltransferase 3)
- PNPLA3 (patatin like domain 3, 1-acylglycerol-3-phosphate O-acyltransferase)
- MGLL (monoglyceride lipase)
- CPT1B (carnitine palmitoyltransferase 1B)
- APOA4 (apolipoprotein A4)
- LIPA (lipase A, lysosomal acid type)
- DGAT1 (diacylglycerol O-acyltransferase 1)
- LIPG (lipase G, endothelial type)
- APOB (apolipoprotein B)
- CES1 (carboxylesterase 1)
- LIPE (lipase E, hormone sensitive type)
- LIPC (lipase C, hepatic type)

Gene list: TG(15:0/20:3n6/20:5(5Z,8Z,11Z,14Z,17Z))
Link: http://www.hmdb.ca/metabolites/HMDB43507
